TG(20:1(11Z)/16:1(9Z)/20:5(5Z,8Z,11Z,14Z,17Z))
Homo sapiens, Harmonizome dataset HMDB Metabolites of Enzymes

Link: http://www.hmdb.ca/metabolites/HMDB50467
Set type: metabolite
Association: protein-metabolite associations by manual literature curation
Measurement: association by literature curation

Genes (34):
PNLIP, MGLL, LPL, CD36, MOGAT1, APOA4, APOA5, PNLIPRP1, LIPC, LIPA, CPT2, PLB1, DGAT1, APOB, CPT1B, CES1, P4HB, CEL, LIPG, LIPF, DGAT2, APOA1, APOE, MOGAT2, APOC3,
CETP, PNLIPRP2, SLC27A1, MTTP, LIPE, MOGAT3, PNPLA4, CPT1A, PNPLA3
